Organism: Homo sapiens
Source: DSigDB
Evidence: PubChem bioassay activity

Targets (5):
- AR (androgen receptor): AR Potency (uM) 68.5896 uM
- CYP1A2 (cytochrome P450 family 1 subfamily A member 2)
- CYP2C19 (cytochrome P450 family 2 subfamily C member 19): Potency 0.1 uM
- DRD1 (dopamine receptor D1)
- DRD3 (dopamine receptor D3)

Compound: tolnaftate
